MP:0005658 increased susceptibility to diet-induced obesity
Mus musculus, Enrichr library MGI Mammalian Phenotype 2017

Set type: genes associated with a phenotype

Genes (45):
- Sirt3 (sirtuin 3)
- Osmr (oncostatin M receptor)
- Trp53inp1 (transformation related protein 53 inducible nuclear protein 1)
- Pon3 (paraoxonase 3)
- Npy6r (neuropeptide Y receptor Y6)
- Sim1 (single-minded family bHLH transcription factor 1)
- Ptgs2 (prostaglandin-endoperoxide synthase 2)
- Kdm3a (lysine (K)-specific demethylase 3A)
- Rapgef3 (Rap guanine nucleotide exchange factor (GEF) 3)
- Ppara (peroxisome proliferator activated receptor alpha)
- Pomc (pro-opiomelanocortin-alpha)
- Akr1b10 (aldo-keto reductase family 1, member B10)
- Gpr26 (G protein-coupled receptor 26)
- Pik3c2g (phosphatidylinositol-4-phosphate 3-kinase catalytic subunit type 2 gamma)
- Fabp2 (fatty acid binding protein 2, intestinal)
- Prkab2 (protein kinase, AMP-activated, beta 2 non-catalytic subunit)
- Ncor2 (nuclear receptor co-repressor 2)
- Npy5r (neuropeptide Y receptor Y5)
- Snap25 (synaptosomal-associated protein 25)
- Fto (FTO alpha-ketoglutarate dependent dioxygenase)
- Tnf (tumor necrosis factor)
- CCL13
- Clock (clock circadian regulator)
- Mmp19 (matrix metallopeptidase 19)
- Becn2 (beclin 2)
- Cbl (Cbl proto-oncogene)
- Lepr (leptin receptor)
- Ctf1 (cardiotrophin 1)
- Lta (lymphotoxin A)
- Mc3r (melanocortin 3 receptor)
- Tlr5 (toll-like receptor 5)
- Ccar2 (cell cycle activator and apoptosis regulator 2)
- THUMPD3-AS1
- Cartpt (CART prepropeptide)
- Foxo1 (forkhead box O1)
- Htr2c (5-hydroxytryptamine (serotonin) receptor 2C)
- Pcsk1 (proprotein convertase subtilisin/kexin type 1)
- Wdr13 (WD repeat domain 13)
- Slc30a8 (solute carrier family 30 (zinc transporter), member 8)
- Ank2 (ankyrin 2, brain)
- Adra1b (adrenergic receptor, alpha 1b)
- Ddit3 (DNA-damage inducible transcript 3)
- Oma1 (OMA1 zinc metallopeptidase)
- Mc4r (melanocortin 4 receptor)
- Bco1 (beta-carotene oxygenase 1)
